# establishment of centrosome localization

Organism: Canis lupus familiaris
Source: Gene Ontology annotations
Aspect: biological process
Evidence codes: IBA biological aspect of ancestor; IEA electronic annotation; IMP mutant phenotype

The directed movement of the centrosome to a specific location.

Genes annotated directly (2):
- CEP83 (centrosomal protein 83): involved in, IBA; IEA
- PKHD1 (PKHD1 ciliary IPT domain containing fibrocystin/polyductin): involved in, IMP PMID:32698519

Genes annotated directly: involved in, IEA (5):
MISP, DLG1, EZR, PARD3B, PARD3

Identifier: GO:0051660
Synonyms: centrosome positioning; establishment of centrosome localisation
Parent terms: is a centrosome localization; is a establishment of localization in cell; is a establishment of organelle localization
